# CEPHARANTHINE

Organism: Homo sapiens
Source: DSigDB
Evidence: text mining of abstracts

Genes named with it (2):
- ABCC10 (ATP binding cassette subfamily C member 10): PMID 21628669, 22082652, 21152861, 23087055, 24103790
- CDT1 (chromatin licensing and DNA replication factor 1): PMID 21765632, 21765632, 22812001, 22812001, 21152861
